# positive regulation of mitotic cytokinetic process

Organism: Homo sapiens
Source: Gene Ontology annotations
Aspect: biological process
Evidence codes: IDA direct assay; IEA electronic annotation; IMP mutant phenotype; ISS sequence or structural similarity

Any process that activates or increases the frequency, rate or extent of mitotic cytokinetic process.

Genes annotated directly (7):
- ECT2 (epithelial cell transforming 2): involved in, IMP PMID:16236794
- RAB11FIP3 (RAB11 family interacting protein 3): involved in, IDA PMID:15601896
- EXOC7 (exocyst complex component 7): involved in, IDA PMID:16148947
- KIF20B (kinesin family member 20B): involved in, ISS; IEA
- RAB11A (RAB11A, member RAS oncogene family): involved in, IDA PMID:15601896
- NUP62 (nucleoporin 62): involved in, IMP PMID:24107630
- ARF6 (ARF GTPase 6): involved in, IMP PMID:17628206

Identifier: GO:1903438
Synonyms: up regulation of mitotic cytokinetic process; up-regulation of mitotic cytokinetic process; upregulation of mitotic cytokinetic process
Parent terms: is a regulation of mitotic cytokinetic process; is a positive regulation of mitotic cytokinesis
Regulates: positively regulates mitotic cytokinetic process
